Organism: Homo sapiens
Source: ChEA3 tissue library, circulatory
Content: genes co-expressed with the factor in samples of this tissue

Co-expressed genes (300):
CLLU1-AS1, TMEM26, KRTAP3-2, TRBV20-1, AC109638.1, RP11-251G23.2, CTD-3148I10.9, CD83, SPHAR, CAGE1, IBSP, FAM170B, CHCHD2P4, CTBP2P1, HES1, RPS2P1, RP4-591B8.2, RPL23AP93, TRAV4, CCNHP1, CD300LB, DLGAP2, RP11-361M10.4, ZNHIT1P1, DNAJC19P9,
MTND1P5, CTD-2207L17.1, IGHV1OR15-1, RP11-294C11.4, RP11-32B5.1, TRDC, TRAJ34, RPL7P51, RP3-365I19.2, B3GNTL1P1, RP11-91J3.1, RPRM, RP11-767C6.1, IL20, POLR3GP2, CTD-2552B11.3, CTD-2396E7.7, SEC63P2, NCR3, RBMX2P3, ARC, PRELID2P1, RP1-96H9.5, SEC63P1, AL139333.1,
FAM177A1P1, NDUFAF4P1, RP11-368J21.3, RPL7P53, OR13D1, AC103563.2, UPK3A, MTND6P11, RP11-134L4.2, CTB-161J7.1, RP11-119J18.1, ELL2P2, IZUMO3, RPS7P3, LLPAC-136A2.1, RP11-366I13.3, TOMM20P2, PLEKHA3P1, RP11-293F5.8, RP11-804M7.2, RP1-90J20.10, AC009502.1, NF1P2, AC008984.6, LL22NC03-24A12.9,
RP11-456P18.2, TM4SF19-DYNLT2B, DLEU7, AC008850.3, RP11-422P24.9, RP11-23B5.2, RP4-810F7.1, OR6C75, CHIT1, AURKC, NHLH2, RP4-758J24.4, RP11-115N12.1, SPP1, KCNE2, SNX10, HIGD1B, RP11-686D22.10, ANKRD20A17P, IGFLR1, TRAV6, USF1P1, AMD1P3, POM121L3P, EIF4A3P1,
RP11-290L1.7, RP11-479A21.1, RP11-506B6.5, RP11-696F10.1, TUBBP11, USP9YP34, RNASE3, IGLV2-28, OR7E10P, RP11-294J22.5, UNCX, CNMD, CD300LF, RAET1M, SLC27A2, IGHVII-74-1, LGALS13, ELOCP21, HSPE1P3, BOLA3P3, NFKBIA, GCNA, RP11-139K1.2, TRIM80P, RP11-361A23.2,
SPAG6, XXBAC-BPG34I8.3, FOLR2, UBE2V1P8, WI2-2334D6.1, APOC1, CD80, INSM1, RP11-12A2.1, HSPE1P4, MTCO2P2, AMD1P2, HMGB3P7, ZSWIM2, GADD45B, RPLP1P11, NDUFA5P5, EFHC2, ATP5MGP5, RP11-74C1.2, MYRFL, NACA3P, FXYD4, CA2, PYDC1,
FTLP5, RPS15AP6, RP11-794C22.2, RP6-43L17.1, RP11-136H13.2, TXNP3, RP11-561B11.1, HSPA6, DNAI7, CTC-554D6.1, FTLP2, RP11-221H10.1, HLA-DRB7, RP11-848D3.4, FOS, NRBF2P3, OR7E158P, HMGB1P21, RP11-496I2.4, FCER1G, RP11-925D8.3, OR7E41P, TRAPPC2P2, DNAJB1, CRYBB1,
KLF10, RP11-38C17.1, CALHM6, NCF4, ATP2B2, CAMTA1, SLC4A10, CTD-3051L14.14, UBE3AP2, CCL3L1, MMP12, ACSM5, HSPE1P1, SIGLEC5, KIR3DL2, OCSTAMP, FTLP19, LY86, VMO1, DLX5, HHLA2, CCL18, RP11-758G22.1, RP11-30B1.1, MUCL1,
MOGAT1, LSM3P5, DPYS, MRPS36P1, MAP3K8, CEP19, RP4-595K12.2, PDE6G, MTCYBP4, RP11-274M17.2, C11orf98P1, C3P1, DDX43, AC110620.1, RP11-1079J22.1, MTND5P9, BCL2A1, TCP10L3, MMP9, HES5, IGHV3-35, ZNF101P1, FAM133A, RP11-440D17.6, AC005363.9,
TYROBP, PSMC1P5, OSM, EAF2, HSPA1A, HCAR3, CFAP144P2, SIGLEC7, IGSF6, RP1-152L7.9, RP3-486I3.4, TIMM8BP2, AK6, CCL3L3, RP11-471J7.1, FTL, FTLP3, RP11-1029F8.1, PLA2G7, SULT1C3, AC006978.6, DAZL, IL2RA, RP3-369A17.6, RP11-159H10.1,
C1QA, APOE, RP11-692N5.2, CCL3, FTLP17, FTLP1, UTS2, NR4A2, RSRC2, THEMIS, RP11-40C6.2, NDUFC2-KCTD14, IL26, NDUFB4P11, GNLY, FTOP1, GMFG, HMGB1P3, MAP1LC3B2, MS4A4A, SLC25A53, CCDC152, XCL2, ZNF267, HLA-DMA,
TXN, CTSS, CH17-8C20.5, AIF1, C1orf54, MTND6P12, RP11-807C20.2, CD5L, ZFP91-CNTF, DCLK3, ATP5PF, ICAM4, FTLP8, GUCY1B2, CTD-2370N5.3, GCHFR, OXER1, PRR13P7, G0S2, ID2, OTOA, RPL5P28, PCOTH, TIPARP, CXCL2

Transcription factor: HEY1 (hes related family bHLH transcription factor with YRPW motif 1)
